Organism: Mus musculus
Source: Gene Ontology annotations
Aspect: biological process
Evidence codes: IEA electronic annotation

Genes annotated directly (1):
- Mdm2 (MDM2 proto-oncogene): involved in, IEA

GO term: cellular response to vitamin B1
Any process that results in a change in state or activity of a cell (in terms of movement, secretion, enzyme production, gene expression, etc.) as a result of a vitamin B1 stimulus.
Identifier: GO:0071301
Synonyms: cellular response to thiamin; cellular response to thiamine
Parent terms: is a response to vitamin B1; is a cellular response to vitamin; is a cellular response to alcohol; is a cellular response to nitrogen compound
